Organism: Homo sapiens
Source: Harmonizome dataset Pathway Commons Protein-Protein Interactions
Set type: interacting protein
Association: protein-protein associations from low-throughput or high-throughput protein-protein interaction data
Measurement: association by data aggregation

Genes (8):
- RPS6KA1 (ribosomal protein S6 kinase A1)
- SIX3 (SIX homeobox 3)
- COPS5 (COP9 signalosome subunit 5)
- MAX (MYC associated transcriptional regulator X)
- KDM5B (lysine demethylase 5B)
- TRIM28 (tripartite motif containing 28)
- VHL (von Hippel-Lindau tumor suppressor)
- E2F1 (E2F transcription factor 1)

Gene list: NR4A3
nuclear receptor subfamily 4, group A, member 3. This gene encodes a member of the steroid-thyroid hormone-retinoid receptor superfamily. The encoded protein may act as a transcriptional activator. The protein can efficiently bind the NGFI-B Response Element (NBRE). Three different versions of extraskeletal myxoid chondrosarcomas (EMCs) are the result of reciprocal translocations between this gene and other genes. The translocation breakpoints are associated with Nuclear Receptor Subfamily 4, Group A, Member 3 (on chromosome 9) and either Ewing Sarcome Breakpoint Region 1 (on chromosome 22), RNA Polymerase II, TATA Box-Binding Protein-Associated Factor, 68-KD (on chromosome 17), or Transcription factor 12 (on chromosome 15). Multiple transcript variants encoding different isoforms have been found for this gene. [provided by RefSeq, Mar 2010] (NCBI Entrez Gene Database, 8013)
Link: http://www.ncbi.nlm.nih.gov/gene/8013
